# Thanatophoric dysplasia type 1

Organism: Homo sapiens
Source: Enrichr library Rare Diseases AutoRIF Gene Lists
Set type: genes associated with a disease
Resource: https://amp.pharm.mssm.edu/geneshot/

Genes (48):
BAX, BMP2, BMPR1A, BMPR2, CDKN1A, CDKN2C, CHL1, CLPS, CNP, COL1A1, COL1A2, COL2A1, ERBB2, F3, FGF1, FGF2, FGF3, FGF8, FGFR1, FGFR2, FGFR3, FGFR4, FMOD, HEYL, HIC1,
IFT20, IHH, KIT, MAP2K1, MTOR, OFD1, PLCG1, PTCH1, PTH, PTHLH, PTPN11, PTPN6, PXN, REN, SMURF1, SPRY1, SRC, STAT1, STAT3, STAT5A, STAT5B, TOM1L2, TYMS
